Organism: Mus musculus
Source: ChIP-Atlas target genes
Method: ChIP-seq peaks within 1 kb of the transcription start site, averaged over public experiments; at most 1,000 genes are listed

Genes ranked by mean peak score (998):
Asmt, Zfp335, Qrich1, Bbc3, Klf14, Gm51573, Sfi1, Dux, Cdk12, Denr, Wdr77, Atp5pb, Sspn, Ankrd24, Sirt6, Tmem267, Zbtb40, Zfp24, Ube2d3, Myt1, Pnpla6, Slc1a2, Hspa4, Rbm39, Fnip2,
Suz12, Ccdc124, Cnot8, Eif4a3, Lemd3, Cbfa2t2, Gm32856, Rps7, Ass1, Pcx, Tax1bp3, Emc6, Ahdc1, Eif5, Psmd5, Dlec1, Uhrf2, Ift57, Arf1, Atxn2, Mob1a, Nfatc2, Tomt, Lamtor1, Wdr27,
1600012H06Rik, Bmp10, Apoc2, Zfp961, Styxl1, Mdh2, Spata31e2, Ankfy1, Ccr10, Gm21190, Supt5, Mycbp2, Cdk2ap2, Map3k7, A2m, Oasl1, Zfp750, Rraga, Mapk14, A630023A22Rik, Mia2, Ppid, Sh3glb2, Atp6v0e, Tmcc2,
Dyrk1a, Casp9, Atf2, St6galnac6, Nsun3, Zfp566, Hsd17b1, Crebzf, Sec23ip, Dnaja1, Spdef, Mob1b, Hjurp, A730008H23Rik, Stxbp4, Cox11, Pla2g15, Dbr1, Gm9758, Spring1, Rnft2, Fubp1, Dnajb4, Nuf2, Cdk5r1,
Fam76a, Psmb2, Akap11, Ipo5, Prdx1, Ireb2, Nfatc4, Copb2, Rpl26, Dync1i1, Cast, Rbm26, Mcph1, Tasor2, Arf3, Gas2, Fancf, Micos10, Rgs19, Cma1, Rpl27, Matr3, Sh3bgrl2, Rnpc3, Rps19,
Tmem169, Pecr, Ino80e, Hirip3, Tsc22d4, Tgfb1, Btbd10, Rgs18, Sympk, Foxa3, Zcwpw2, Azi2, Xpot, Plin5, Dennd2c, Vcl, Zmynd8, Tspyl1, Nr6a1, Ppp4r3b, Mcts2, Cnksr3, Tmem209, Ssmem1, Spdl1,
Mcam, Iffo2, Tmco1, Trim59, Mms22l, Insig2, Rps28, Ndufa7, Rpp38, Dglucy, Zfand4, Gas2l1, Bpifb6, Klhdc2, Ttc14, Zzz3, Eif3e, Ercc6l2, Creld2, Alg12, Alcam, Or10g9, Scamp5, Vars2, Elobl,
Mfsd8, Luc7l2, Wdr6, Ripk2, Stk32c, Cdk8, Cdhr2, Zkscan2, Cct5, Atpsckmt, Phlda3, Exo5, Kazald1, Atf7, Nup93, Ddx20, Rps3a1, Shfl, Nudt1, Hspa12a, B4galnt2, Edrf1, Slc39a9, Erh, Aqp5,
Pappa, Thap12, Rnf4, Zfp661, Mrps5, Cdc5l, Rpl12, Lrsam1, Dusp26, Kansl1, Eri3, Rbm15, Nubp1, Kdelr3, Puf60, Zswim3, Nvl, Acot8, Lgals9, Relch, Pign, Abhd18, Cct8, Vstm4, Stard4,
Fam20b, Rfx7, Rpap2, Glmn, Vps4b, Got1, Txndc12, Btf3l4, Dand5, Smndc1, Arpc1b, Ano6, Nudt2, Kif24, Rab27b, Add2, Angel1, 4833439L19Rik, Rpl35a, Iqcg, Ap1b1, Rilpl1, Gpcpd1, Nop14, Grk4,
Pibf1, Dis3, Gtf3c1, Katnip, Snw1, Gdi2, Dpf2, Septin7, Afap1l2, Zfpm1, Syn2, Tube1, Fam229b, Smarca5, Ints13, Fgfr1op2, Bod1, Fam110b, Ostf1, Nmrk1, Smg9, Lingo3, Sgta, Srcap, Dnpep,
Bzw1, 3110040M04Rik, Dars1, Cycs, Raly, Zbtb44, Naa38, Cyb5d1, Srebf1, Cltc, Lars2, Tmem129, Tacc3, H2az1, Ncoa4, Dclk3, Nlrp3, Pld3, 2310022A10Rik, Mre11a, Ankrd49, Chrna9, Cx3cl1, Ppwd1, Ebag9,
Cenpk, Ube2q1, Magi3, Exosc10, Cetn3, Ttll5, I830077J02Rik, Erg28, Cap1, Ube2f, Irx5, Cyp2d22, Slc35b4, Dram1, Stard9, Mphosph8, Micu2, Ints14, Sugp1, Slc22a12, Mau2, Dnajc30, Bud23, Ss18l2, Sde2,
Arl5a, Ssbp1, Ska3, Mrpl57, Ttc32, Ankrd13a, Ampd1, Coq9, Ciapin1, Arl15, Kank2, Helb, Adnp, Camk2d, Cdk11b, Bcas3, Phf12, Tspan2, Cc2d1a, Brme1, Mis12, Derl2, Bcl9l, Slc25a4, Ramac,
Idi1, Drg1, Yod1, Ncapg, Kif15, 1110059G10Rik, Ppp1r3f, Ctdsp1, Lsm14a, Shisa6, Zfat, Gpbp1, Npm1, Alpl, Zfp622, Cyfip1, Rbm6, Txndc9, Eif5b, Ptpn4, Tmem254, Rangap1, Ttc41, Sfpq, Ccdc71,
Umad1, Strn3, Rpa3, Jund, Arhgef1, Cul5, Map3k5, Il5, Adss, Rpl27a, Clk4, BC049762, Tmem107, Irag1, Kif3a, Heatr3, Tada1, Pfkm, Dguok, Mrps9, Golm2, Gm2a, Dock6, Plcb1, Polr2b,
Noa1, Ly6a, Ythdf3, Etfa, Naa30, Kmt5b, Psmd12, Capn5, Ap1s1, Rnf141, Per2, Kif18a, Syt12, Mak16, H2-Q9, H2-Q7, Clybl, Snx1, Cks2, Nlrx1, Ist1, Dnajb9, Ect2, Ano1, Rrs1,
Mpp3, Mettl16, Ralgapb, Fyco1, Mansc1, Vps37c, Pik3c2a, Prpf3, Sdha, Oxa1l, Ccdc127, Faf1, 2510009E07Rik, Triqk, Zcchc8, Sema4b, Tspan4, Polr2l, Map2k5, Tnpo3, Pfkfb3, Zbtb26, Tomm70a, Togaram1, Sgo1,
Rabgap1, Klhl28, Sap18b, Sap18, Vtn, Nktr, Rbfox2, Shq1, Sec61a2, Prkcsh, Kdm5a, Odad3, Pdhx, Btbd35f2, Apip, Xrra1, Spcs2, Lrrc57, Haus2, Gucy1a1, Ndst1, Itga4, Sp110, Ap2b1, Slc25a20,
Huwe1, Cenpf, Rarb, Zgrf1, Zbed4, Larp7, Nup50, Eif2s2, Dsc2, Cmss1, Zfp91, Lpxn, Eif3h, Atp1a1, Sec22a, Nanp, Atxn10, Cox7a2, Pcnt, Alg1, Ap4s1, Tmem94, Btbd2, Pms1, Ormdl1,
Rmi1, Hnrnpk, Dhx40, Zfc3h1, Thap2, Setdb2, Gm45935, Cab39l, Nol11, Ubfd1, Faim, Ears2, Ddx10, Slc9a3, Psma1, Lman1, Ttk, Gpatch3, Tpr, Prpf4, Odr4, Cdc26, Bend3, Zw10, Tia1,
Mpc2, Gpr19, Gatad2a, Galnt10, Dcaf6, Stau2, Hinfp, Siah1a, Nfx1, Haus6, Ahcy, Rsbn1, Rps29, Kdg4, Tspan11, Dynll1, Actr2, Prl2a1, Pole4, Nagk, Yju2b, Rfesd, Kif2b, Herc4, Gaa,
Fas, Anapc10, Abce1, Uqcc6, Srsf11, Lrrc40, Riok1, Npat, Cage1, Atm, AW549877, Btg1, Ankrd37, Cryl1, Tmem97, Rpl22l1, Plagl1, Gcnt4, Diras2, Chd8, Yae1d1, Wapl, Speer4c1, Rps6ka5, Cdpf1,
Acbd5, Gstm1, Clns1a, Tcaim, Katnal1, Ino80, Mrpl44, Fam227b, Dtwd1, Rpl7a, Med22, Exd1, Chp1, Ate1, Rnf212, Kdsr, Asxl1, Zcchc7, Timm23, Ppil4, Parg, Ubr4, Smyd4, Samd5, Rpa1,
Timm17a, Terb1, Mbd4, Ift122, Elp1, Abitram, Cse1l, Mpp7, Dynlt1b, Alg6, Rfc4, Ppp1r3c, Nup58, Cxcl12, Tcf25, Spc25, Ddx46, Wfs1, Spg11, Abcc8, Hexa, Dnttip2, Szt2, Med8, Cnot10,
Serinc1, Nxpe4, Amph, Hsd17b4, Gtf3c2, Mtmr4, Dzip3, Cip2a, Ccnyl1, Ggct, Slc25a18, Cmtr2, Pygo1, Mesd, Gins3, Tuft1, Smg5, Mtf2, Ikzf5, Fyn, Acadsb, Slc25a26, Cdk5rap2, Slc39a6, Sh3gl2,
Notch2, Kdm4a, Hps5, Gtf2h1, Elp2, Clcn4, Ndufaf2, Cdc20, Trmt5, Slc38a6, Zfp382, Saysd1, Zfp268, Srp54c, Srp54b, Lrig2, Krtap5-3, Krtap5-1, U2af1, Nars2, Abi1, Zfp329, Sp4, Sertad2, Cyp51,
Cerkl, Ubr7, Stxbp3, Lta4h, Gon7, Gm20604, Brk1, Zc3h13, Krtap9-20, Zfp367, Sco1, Nup107, Ddx27, Clcn3, Cat, Adprm, Thoc1, Sorbs3, Tubgcp5, Snrnp48, Lamtor5, Dynlt2a2, Dynlt2a3, Axl, Gm5617,
Dis3l, Tex10, Ercc6, Cct4, Tmx1, Ppfibp2, Hyal1, Gpr150, Fbxw11, Asph, Psph, Nudt19, Cct6a, Vopp1, Ubxn1, Sh3gl1, Erc1, Deptor, Trap1, Romo1, Nlgn1, Nfs1, Pdcd6, Oser1, Nudcd3,
Med23, Krtap4-22, Aldh3a2, Ttc21b, Slc25a36, G2e3, Nucb2, Med11, Htt, H2-Q8, H2-Q6, Gosr2, Ccdc126, Zbtb21, Mettl25, Ccdc59, Prepl, Camkmt, Tacc1, Csrnp1, Tle4, Tigar, Rbsn, Dnm3, Zfp346,
Tbrg1, Taf9, Stx18, Rad17, Kbtbd6, Hmgcr, Ak6, Med17, Kifc1, Gne, Ghitm, Eif4g2, Zfp830, Wdr93, Tstd2, Tmem200b, Spdye4b, Rbak, Pex11a, Ncbp1, Cct6b, Ccar1, Aph1b, Slf2, Pop7,
Ints7, H2bc6, H1f4, Dtl, Rsl1d1, Nrip3, Ndc80, Immt, Bclaf1, Stat2, Nelfa, Map3k3, L2hgdh, Dmac2l, Tvp23b, Trip11, Zfp74, Pcca, Napg, Gspt1, Eif4b, Bend4, Ubn1, Glyr1, Fer,
Utp25, Vipas39, Egfl7, Ahsa1, Rsph3a, Prkar2a, Gm17266, Tbck, Rnf14, Aimp1, Sycp2, Stxbp5, Map2k1, H3f3b, Cnot1, Ermardl2, Zfyve16, Tbccd1, Nrdc, Dpy19l2, Dnajb11, Calu, Gsap, Ddhd1, Cipc,
Usp8, Supt20, Sarnp, Psmc3, Pigg, Ormdl2, G3bp2, Atp6v1g1, Them4, Mrpl17, Man2c1, Lyrm4, Fars2, Atp6v0a1, 9430015G10Rik, Med31, Lrrc27, 4930563E22Rik, Tmem126b, Pkd1, Lamp1, Uvssa, Trappc9, Ndel1, Cmya5,
Akip1, Hbs1l, Fbrsl1, Dusp12, Arsb, Actrt3, Zfp655, Trank1, Smc1b, Rpl10a, Psat1, Cdc7, Btbd35f1, Rrbp1, Rpl21, Pigt, Krtap9-21, Cenps, Wdr3, Marchf3, Magi1, Gmnn, Fancc, Hsd17b7, Pigv,
Mnd1, Focad, Zfp433, Tcea1, Supt16, Rbm34, Ndufc2, Gm32687, Gas6, Matcap2, Tmem109, Cyba, Akap13, Rpl15, Nkiras1, Ipo7, Dhrs11, Ddx50, Zdhhc24, Tubgcp3, St3gal6, Map3k9, Krtap4-9, Actn3, Ndufaf5,
Mxd1, Gmfb, Fip1l1, Esf1, Sdhaf3, Bbs10, Wnt8b, Nup133, Mtfr1, H2bc12, H2ac12, Cpt2, Cenph, Anks3, Dnaaf8, Wdr70, Vti1b, Uchl5, Ro60, Mterf4, Msh2, Fbxw7, Rab18, Pfas, Krtap5-20,
Tti1, Rprd1b, Cd55, Asah1, Arf4, Ankrd26, Wdr45b, Tdrkh, Rab5c, Ggnbp2, Ergic2, Abcc5, P4hb, Oat, Lsm1, Bag4, Zfp568, Zfp248, Slc25a30, Rnf38, Rmdn1, Cherp, Ccdc34, Scai, Osbpl9,
Dlat, Trmt6, Tcp11l2, Stard7, Slc12a9, Rpl34-ps1, Rpl34, Rbm14, Or2bd2, Mtpn, Mcm8, Gm21992, Zfp397, Rbm33, Rad51ap1, Prpf40a, Lig4, Ferry3, Arpc2, Arl6ip6, Rnls, Aspm, Zfp322a, Stk33, Sgo2a,
Rapgef6, Krtap10-21, Gls, Fnbp4, Ankrd11, 1700066M21Rik, Zfp606, Zfp287, Synj1, Slx4ip, Pbld2, Ndufb5, Mrpl47, Mkks, Lcmt1, Hnrnph3, Crebrf, Cnn1, Tmem175, Sgpl1, Pnpla7, Plekha7, Mrpl41

Factor: Prdm9 (PR domain containing 9)
